Gene set: Astrocyte:Spinal Cord
Species: Homo sapiens
Database: Enrichr library CellMarker Augmented 2021
Set type: marker genes of a cell type
Resource: http://biocc.hrbmu.edu.cn/CellMarker/

Genes (95):
FAIM2, NTSR2, ASTN1, ELAVL3, SLC24A2, NTRK3, ADCYAP1R1, FAM107A, MMD2, NEUROD6, GRIA1, PSD2, RIT2, GRM3, KCNJ9, ATP2B2, CLVS2, SLC39A12, GRM1, MAG, MAPT, AQP4, CPNE6, GPM6A, PLP1,
CDH20, GRIA2, SYP, NCAN, ATP2B3, KCNC2, RPH3A, SYNPR, MOG, DIRAS2, ST8SIA5, CNTNAP4, HAPLN2, FRRS1L, GAD2, HEPN1, GRIN2B, SNCB, NXPH1, PMP2, SLC32A1, ATP1B2, RFX4, HTR5A, SLC1A2,
LRRTM3, GPR37L1, TMEM235, ADGRA1, AMER2, GRIA4, CAMK2A, CNTN2, TNR, CTNNA2, GABRG1, SLCO1C1, PIRT, KCNJ10, TMEM130, GRM5, ANKS1B, ATP1A2, GFAP, SNTG1, SLC6A1, BRINP2, CACNG3, MOBP, STX1B,
CADM2, LRRC3B, DPP6, GABRB1, SPHKAP, SCN2B, TCEAL6, GABRG2, MT3, GABRA1, STMN4, ADCY8, OPCML, SCN1A, CA10, SCRT1, OPALIN, ST8SIA3, VSTM2B, TTYH1
